Organism: Homo sapiens
Source: Harmonizome dataset Reactome Pathways 2024
Set type: pathway
Association: protein-pathway associations from curated pathways
Measurement: association by literature curation

Genes (49):
MAML3, MAMLD1, JAG2, EGFR, HES5, KAT2B, RBPJ, PSEN2, PSEN1, JAG1, MIB2, EP300, MIB1, HEY2, NOTCH3, DLGAP5, PLXND1, NOTCH1, YBX1, NEURL1, DLL1, PBX1, IKZF1, FABP7, HEYL,
MAML2, APH1A, DLL4, WWP2, TACC3, KAT2A, MAML1, UBA52, SNW1, EGF, PSENEN, APH1B, WWC1, UBB, NCSTN, CREBBP, STAT1, HEY1, PTCRA, HES1, NEURL1B, ADAM10, UBC, RPS27A

Gene set: Signaling by NOTCH3
Link: https://reactome.org/PathwayBrowser/#/R-HSA-9012852
